Organism: Danio rerio
Source: FishEnrichr library GO Biological Process 2018
Set type: genes annotated to a Gene Ontology biological process

Genes (13):
- fbp1a (fructose-bisphosphatase 1a)
- fbp1b (fructose-bisphosphatase 1b)
- fbp2 (fructose-bisphosphatase 2)
- g6pc1a.1 (glucose-6-phosphatase catalytic subunit 1a, tandem duplicate 1)
- g6pc1b (glucose-6-phosphatase catalytic subunit 1b)
- g6pc3 (glucose-6-phosphatase catalytic subunit 3)
- gpia (glucose-6-phosphate isomerase a)
- gpib (glucose-6-phosphate isomerase b)
- pck1 (phosphoenolpyruvate carboxykinase 1 (soluble))
- pck2 (phosphoenolpyruvate carboxykinase 2 (mitochondrial))
- pgk1 (phosphoglycerate kinase 1)
- tpi1a (triosephosphate isomerase 1a)
- tpi1b (triosephosphate isomerase 1b)

Set: hexose biosynthetic process (GO:0019319)
